Disease: Combined Osteogenesis Imperfecta and Ehlers-Danlos Syndrome 2
Species: Homo sapiens
Database: Rat Genome Database disease ontology annotations
Description: An autosomal dominant generalized connective tissue disorder characterized by features of both osteogenesis imperfecta (bone fragility, long bone fractures, blue sclerae) and Ehlers-Danlos syndrome (joint hyperextensibility, soft and hyperextensible skin, abnormal wound healing, easy bruising, vascular fragility). (OMIM)
Identifier: DOID:9007779
Synonyms: OIEDS2; OIEDS syndrome 2
Parent terms: is a Combined Osteogenesis Imperfecta and Ehlers-Danlos Syndrome
Evidence codes: IAGP association of genotype and phenotype

Genes annotated directly (1):
- COL1A2 (collagen type I alpha 2 chain): IAGP from ClinVar; IAGP from OMIM; IAGP from ClinVar PMID:10027910; 10 more
